GO term: transmembrane transporter binding
Species: Homo sapiens
Database: Gene Ontology annotations
Description: Binding to a transmembrane transporter, a protein or protein complex that enables the transfer of a substance, usually a specific substance or a group of related substances, from one side of a membrane to the other.
Identifier: GO:0044325
Parent terms: is a protein binding
Aspect: molecular function
Evidence codes: IBA biological aspect of ancestor; IDA direct assay; IEA electronic annotation; IPI physical interaction; ISS sequence or structural similarity; NAS non-traceable author statement; TAS traceable author statement

Genes annotated directly (108):
- SLC5A3 (solute carrier family 5 member 3): enables, IPI with KCNQ2 PMID:28793216
- OXSR1 (oxidative stress responsive kinase 1): enables, IPI with SLC12A2 PMID:21423148; IPI with SLC12A3 PMID:21423148; IPI with SLC12A1 PMID:21423148; IEA
- USP10 (ubiquitin specific peptidase 10): enables, IDA PMID:19398555
- ACTN4 (actinin alpha 4): enables, IPI with SCN5A PMID:19943616; IEA
- ACTN3 (actinin alpha 3): enables, IPI with SCN5A PMID:19943616; IEA
- PRKCSH (PRKCSH beta subunit of glucosidase II): enables, IPI with TRPV1 PMID:19801576
- PLN (phospholamban): enables, IPI with UniProtKB:P04191 (part of negative regulation of calcium ion import into sarcoplasmic reticulum; has input ATP2A1) PMID:19708671
- GSTM2 (glutathione S-transferase mu 2): enables, IPI with UniProtKB:E9Q401 (has input RYR2) PMID:22406107
- ACTN1 (actinin alpha 1): enables, IPI with PKD2L1 PMID:17944866; IPI with SCN5A PMID:19943616; IEA
- ATP2A3 (ATPase sarcoplasmic/endoplasmic reticulum Ca2+ transporting 3): enables, IPI with TRPC1 (occurs in platelet; part of intracellular calcium ion homeostasis) PMID:18068335
- S100A10 (S100 calcium binding protein A10): enables, IPI with KCNK3 PMID:12198146; IBA
- ANK2 (ankyrin 2): enables, IPI with KCNJ11 PMID:20610380; IPI with UniProtKB:P27732 PMID:21859974; ISS (occurs in heart); IBA
- KCNE2 (potassium voltage-gated channel subfamily E regulatory subunit 2): enables, IDA PMID:10219239; IBA
- AKAP6 (A-kinase anchoring protein 6): enables, IPI with RYR2 PMID:10830164; IEA
- RIMS3 (regulating synaptic membrane exocytosis 3): enables, ISS; IEA
- TRAPPC2 (trafficking protein particle complex subunit 2): enables, IPI with CLIC1 PMID:12681486; IPI with CLIC2 PMID:12681486
- PDE4D (phosphodiesterase 4D): enables, IPI with RYR2 (occurs in heart) PMID:16213210
- CAV1 (caveolin 1): enables, IPI with KCNH2 PMID:18923542; IBA
- LRRC55 (leucine rich repeat containing 55): enables, IPI with KCNMA1 PMID:22547800; IBA
- ANK3 (ankyrin 3): enables, ISS (part of positive regulation of sodium ion transport); IBA
- YWHAE (tyrosine 3-monooxygenase/tryptophan 5-monooxygenase activation protein epsilon): enables, IPI with KCNH2 PMID:11953308; IPI with ATP2B1 PMID:18029012; IPI with ATP2B3 PMID:18029012
- LRRC26 (leucine rich repeat containing 26): enables, IPI with KCNMA1 PMID:22547800; IBA; IEA
- TF (transferrin): enables, IPI with SLC40A1 PMID:37277838
- PHPT1 (phosphohistidine phosphatase 1): enables, IPI with KCNN4 PMID:18796614
- KCNIP2 (potassium voltage-gated channel interacting protein 2): enables, IPI with KCND3 PMID:21493962
- GPD1L (glycerol-3-phosphate dehydrogenase 1 like): enables, IPI with SCN5A PMID:19666841
- YWHAZ (tyrosine 3-monooxygenase/tryptophan 5-monooxygenase activation protein zeta): enables, IPI with ATP2B3 PMID:18029012
- SCN4B (sodium voltage-gated channel beta subunit 4): enables, IPI with SCN5A PMID:17592081; IBA
- KCNE4 (potassium voltage-gated channel subfamily E regulatory subunit 4): enables, IPI with KCNQ4 PMID:19687231; IBA
- LRRC38 (leucine rich repeat containing 38): enables, IPI with KCNMA1 PMID:22547800; IBA; IEA
- NEGR1 (neuronal growth regulator 1): enables, IPI with NPC2 (has input NPC2) PMID:27940359
- FMR1 (fragile X messenger ribonucleoprotein 1): enables, IPI with UniProtKB:Q9JIN6 PMID:25561520
- SRC (SRC proto-oncogene, non-receptor tyrosine kinase): enables, IPI with TRPV4 PMID:12538589; IPI with KCNA5 (occurs in myocardium of ventricle) PMID:8953041
- RNF207 (ring finger protein 207): enables, IPI with KCNH2 PMID:25281747; IBA
- ACTN2 (actinin alpha 2): enables, IPI with KCNA5 PMID:10812072; IPI with CACNA1D (occurs in heart) PMID:17110593; IPI with CACNA1C (occurs in heart) PMID:17110593; IPI with KCNN2 (occurs in heart) PMID:17110593; 3 more
- LRRK2 (leucine rich repeat kinase 2): enables, IPI with VDAC1 PMID:21370995; IPI with TPCN2 PMID:22012985
- HOMER1 (homer scaffold protein 1): enables, IPI with TRPC1 PMID:14505576; IPI with UniProtKB:Q9QX29 PMID:14505576; IPI with UniProtKB:Q9R244 PMID:14505576
- SCN5A (sodium voltage-gated channel alpha subunit 5): enables, IPI with SCN3B PMID:20042427; IPI with SCN10A PMID:24998131
- WNK3 (WNK lysine deficient protein kinase 3): enables, IPI with UniProtKB:P55016 (occurs in nephron) PMID:16275913; IPI with UniProtKB:P55018 (occurs in nephron) PMID:16275913
- CHERP (calcium homeostasis endoplasmic reticulum protein): enables, IPI with UniProtKB:P11716 PMID:21454501
- HTT (huntingtin): enables, IDA PMID:12873381
- ATP2A2 (ATPase sarcoplasmic/endoplasmic reticulum Ca2+ transporting 2): enables, IPI with TRPC1 (occurs in platelet; part of intracellular calcium ion homeostasis) PMID:18068335
- NEDD4 (NEDD4 E3 ubiquitin protein ligase): enables, IPI with KCNQ1 PMID:17289006
- VDAC1 (voltage dependent anion channel 1): enables, IPI with BCL2L1 PMID:25296756
- AKAP9 (A-kinase anchoring protein 9): enables, IPI with KCNQ1 (occurs in heart) PMID:11799244; IPI with KCNQ1 PMID:16002409; IPI with KCNQ1 PMID:18093912
- CDH5 (cadherin 5): enables, IPI with TRPC4 PMID:19996314
- FLNA (filamin A): enables, IPI with KCNN2 (occurs in heart) PMID:24951510
- SCN3B (sodium voltage-gated channel beta subunit 3): enables, IPI with SCN5A PMID:20042427; IBA; IEA
- RANGRF (RAN guanine nucleotide release factor): enables, IPI with SCN5A PMID:18184654; IBA; IEA
- TCAP (titin-cap): enables, IPI with KCNE1 PMID:11697903
- KCNG4 (potassium voltage-gated channel modifier subfamily G member 4): enables, IPI with KCNB1 PMID:19074135
- PKD2 (polycystin 2, transient receptor potential cation channel): enables, IPI with TRPC1 PMID:10097141
- KCNQ1 (potassium voltage-gated channel subfamily Q member 1): enables, IPI with KCNE1 PMID:11101505; IPI with KCNE1, KCNE2 PMID:11101505; IPI with KCNE1 PMID:20196769; IPI with KCNQ5 PMID:24855057; 1 more
- SMIM26 (small integral membrane protein 26): enables, IPI with SLC25A11 PMID:37009826; IPI with SFXN1 PMID:40578345; IPI with SLC25A6 PMID:41991342; IPI with VDAC1 PMID:41991342
- CALM1 (calmodulin 1): enables, IPI with SCN5A PMID:21167176; IPI with RYR2 PMID:23040497
- HERPUD1 (homocysteine inducible ER protein with ubiquitin like domain 1): enables, IPI with ITPR1 PMID:22045699; IBA
- KCNE5 (potassium voltage-gated channel subfamily E regulatory subunit 5): enables, IPI with KCNQ1 PMID:12324418; IBA
- TCAF1 (TRPM8 channel associated factor 1): enables, IDA PMID:25559186; IPI with TRPV6 PMID:25559186; IBA
- SCN10A (sodium voltage-gated channel alpha subunit 10): enables, IPI with SCN5A PMID:24998131
- PKD1 (polycystin 1, transient receptor potential channel interacting): enables, IPI with PKD2 PMID:9192675
- CABP4 (calcium binding protein 4): enables, IPI with CACNA1F, CACNA1F PMID:27226626
- FKBP1A (FKBP prolyl isomerase 1A): enables, TAS PMID:11322937; ISS (occurs in skeletal muscle tissue)
- WWP2 (WW domain containing E3 ubiquitin protein ligase 2): enables, IPI with KCNQ1 PMID:17289006
- NEDD4L (NEDD4 like E3 ubiquitin protein ligase): enables, IPI with SCN5A PMID:15217910; IPI with KCNQ1 PMID:17289006; IPI with KCNH2 PMID:21463633
- RIMS4 (regulating synaptic membrane exocytosis 4): enables, ISS; IEA
- HRC (histidine rich calcium binding protein): enables, IPI with ATP2A2 (occurs in heart) PMID:17526652
- CALM2 (calmodulin 2): enables, IPI with SCN5A PMID:21167176; IPI with RYR2 PMID:23040497
- ID2 (inhibitor of DNA binding 2): enables, IPI with PKD2 PMID:16311606
- CAV3 (caveolin 3): enables, IPI with SCN5A PMID:17060380; IPI with CACNA1G PMID:21084288; IPI with CACNA1H PMID:21084288; IBA; 1 more
- FHL1 (four and a half LIM domains 1): enables, IPI with KCNA5 (occurs in cardiac atrium; has input KCNA5; part of positive regulation of potassium ion transport; part of regulation of atrial cardiac muscle cell membrane depolarization) PMID:18281375; IBA
- DLG1 (discs large MAGUK scaffold protein 1): enables, IPI with KCNA5 PMID:12970345
- LYN (LYN proto-oncogene, Src family tyrosine kinase): enables, IPI with UniProtKB:Q9EPK8 PMID:12538589; IPI with TRPV4 PMID:12538589
- CAMK2D (calcium/calmodulin dependent protein kinase II delta): enables, IPI with SCN5A PMID:22514276; ISS (occurs in cardiac ventricle) PMID:12676814
- ABCC9 (ATP binding cassette subfamily C member 9): enables, IPI with KCNJ11 PMID:20610380
- FXYD1 (FXYD domain containing ion transport regulator 1): enables, ISS (occurs in heart; occurs in sarcolemma)
- TSPAN18 (tetraspanin 18): enables, IPI with ORAI1 (has input ORAI1) PMID:30573509
- CALM3 (calmodulin 3): enables, IPI with SCN5A PMID:21167176; IPI with RYR2 PMID:23040497; IEA
- NOS1 (nitric oxide synthase 1): enables, TAS (occurs in heart; has input RYR2; occurs in sarcoplasmic reticulum) PMID:21536106; ISS
- SRI (sorcin): enables, TAS PMID:12754254
- KCNJ11 (potassium inwardly rectifying channel subfamily J member 11): enables, IPI with ABCC9 PMID:20610380; IPI with ABCC8 PMID:20610380
- FGF12 (fibroblast growth factor 12): enables, ISS PMID:12401812
- YWHAH (tyrosine 3-monooxygenase/tryptophan 5-monooxygenase activation protein eta): enables, IPI with KCNH2 PMID:11953308; IPI with SCN5A PMID:16728661; IEA
- GOPC (golgi associated PDZ and coiled-coil motif containing): enables, IPI with CFTR PMID:11707463; IBA
- SLC8A1 (solute carrier family 8 member A1): enables, ISS (occurs in heart)
- SMIM43 (small integral membrane protein 43): enables, IPI with SLC2A1 PMID:35810171; IPI with SLC2A3 PMID:35810171; IEA
- PIRT (phosphoinositide interacting regulator of transient receptor potential channels): enables, IBA; IEA
- DIAPH1 (diaphanous related formin 1): enables, IPI with PKD2 PMID:15123714; IEA
- BAK1 (BCL2 antagonist/killer 1): enables, IPI with VDAC1 PMID:25296756
- KCNB1 (potassium voltage-gated channel subfamily B member 1): enables, IPI with KCNG4 PMID:19074135; IEA
- LRRC52 (leucine rich repeat containing 52): enables, IPI with KCNMA1 PMID:22547800; IBA; IEA
- PDE4B (phosphodiesterase 4B): enables, ISS (occurs in heart; has input CACNA1C)
- STK39 (serine/threonine kinase 39): enables, IPI with SLC12A2 PMID:21423148; IPI with SLC12A3 PMID:21423148; IPI with SLC12A1 PMID:21423148; IEA
- YES1 (YES proto-oncogene 1, Src family tyrosine kinase): enables, IPI with TRPV4 PMID:12538589
- SNTA1 (syntrophin alpha 1): enables, IPI with SCN5A PMID:18591664
- FKBP1B (FKBP prolyl isomerase 1B): enables, ISS (occurs in cardiac muscle cell); IEA
- ABCC8 (ATP binding cassette subfamily C member 8): enables, IPI with KCNJ11 PMID:20610380
- AP2M1 (adaptor related protein complex 2 subunit mu 1): enables, IPI with KCNQ1 PMID:23529131
- ITPR2 (inositol 1,4,5-trisphosphate receptor type 2): enables, IPI with TRPC1 (occurs in platelet; part of intracellular calcium ion homeostasis) PMID:18068335
- ASPH (aspartate beta-hydroxylase): enables, TAS PMID:19567751
- CBARP (CACN subunit beta associated regulatory protein): enables, IEA; ISS; IBA
- FGF13 (fibroblast growth factor 13): enables, ISS; IEA; ISS (occurs in regular ventricular cardiac myocyte) PMID:21817159
- TCAF2 (TRPM8 channel associated factor 2): enables, IDA PMID:25559186; IPI with TRPM8 PMID:25559186; IBA
- BAG2 (BAG cochaperone 2): enables, IPI with CFTR (part of protein stabilization) PMID:16207813
- DPP10 (dipeptidyl peptidase like 10): enables, IPI with UniProtKB:Q62897 PMID:27198182
- PACS1 (phosphofurin acidic cluster sorting protein 1): enables, IPI with PKD2 PMID:15692563
- KCNE3 (potassium voltage-gated channel subfamily E regulatory subunit 3): enables, IBA; IEA
- CTNNB1 (catenin beta 1): enables, IPI with TRPC4 PMID:19996314
- TRPC1 (transient receptor potential cation channel subfamily C member 1): enables, IPI with PKD2 PMID:10097141

Genes annotated directly: enables, IBA (8):
KCNAB1, KCNE1, KCNIP1, ANK1, SCN1B, KCNAB2, KCNAB3, TCAF2C

Genes annotated directly: enables, IEA (27):
ATP1A1, CASR, CNTNAP2, CRBN, FYN, GRINA, HSP90AA1, KCNC1, KCNC2, KCNH5, MASTL, MTOR, PANX1, PGK1, PKD2L1, PPP1R9B, PPP2CB, PRNP, PYCARD, RBP2, REM1, SCN7A, STAC, STX1A, TMEM74,
TSPO, YWHAQ

Genes annotated directly: enables, ISS (5):
- RIMS2 (regulating synaptic membrane exocytosis 2)
- HAP1 (huntingtin associated protein 1)
- TRDN (triadin)
- PKP2 (plakophilin 2)
- RYR2 (ryanodine receptor 2)

Complexes and other annotated entities (7):
- Calcineurin-Calmodulin-AKAP5 complex, alpha-R1 variant: enables, NAS PMID:17640527
- Calcineurin-Calmodulin-AKAP5 complex, alpha-R2 variant: enables, NAS PMID:17640527
- Calcineurin-Calmodulin-AKAP5 complex, beta-R1 variant: enables, NAS PMID:17640527
- Calcineurin-Calmodulin-AKAP5 complex, beta-R2 variant: enables, NAS PMID:17640527
- Calcineurin-Calmodulin-AKAP5 complex, gamma-R1 variant: enables, NAS PMID:17640527
- Calcineurin-Calmodulin-AKAP5 complex, gamma-R2 variant: enables, NAS PMID:17640527
- Titin-Telethonin complex: enables, NAS PMID:16407954
